Gene list: SLBP independent Processing of Histone Pre-mRNAs
Species: Homo sapiens
Database: Harmonizome dataset Reactome Pathways 2014
Link: http://www.reactome.org/PathwayBrowser/#/R-HSA-111367
Set type: pathway

Genes (10):
- LSM10 (LSM10, U7 small nuclear RNA associated)
- LSM11 (LSM11, U7 small nuclear RNA associated)
- NCBP1 (nuclear cap binding protein subunit 1)
- NCBP2 (nuclear cap binding protein subunit 2)
- SNRPB (small nuclear ribonucleoprotein polypeptides B and B1)
- SNRPD3 (small nuclear ribonucleoprotein D3 polypeptide)
- SNRPE (small nuclear ribonucleoprotein polypeptide E)
- SNRPF (small nuclear ribonucleoprotein polypeptide F)
- SNRPG (small nuclear ribonucleoprotein polypeptide G)
- ZNF473 (zinc finger protein 473)
